Organism: Rattus norvegicus
Source: miEAA, miRWalk Pathways mature

microRNAs (1):
rno-miR-290

microRNA set: WP293 Eicosanoid Synthesis
